Module: enriched in nuclear pore complex interacting proteins (M247)
Species: Homo sapiens
Database: Blood transcription modules (Li and others, 2014)

Genes (14):
- ANKRD34C (ankyrin repeat domain 34C)
- CNTNAP3B (contactin associated protein family member 3B)
- EFCAB5 (EF-hand calcium binding domain 5)
- FAM153A (family with sequence similarity 153 member A)
- HRH4 (histamine receptor H4)
- IL17A (interleukin 17A)
- LIN28A (lin-28 RNA binding posttranscriptional regulator A)
- LOC348162
- LOC613037
- LOC728888
- LOC729602
- LOC729978
- NPIPB15 (nuclear pore complex interacting protein family member B15)
- NPIPB3 (nuclear pore complex interacting protein family member B3)
